# CHEMBL305279

Organism: Homo sapiens
Source: Probes & Drugs

Targets (5):
- SSTR1 (somatostatin receptor 1): cellular pActivity 6.27
- SSTR2 (somatostatin receptor 2): cellular pActivity 8.4
- SSTR3 (somatostatin receptor 3): cellular pActivity 5.44
- SSTR4 (somatostatin receptor 4): cellular pActivity 5.61
- SSTR5 (somatostatin receptor 5): cellular pActivity 5.3
